Organism: Homo sapiens
Source: miEAA, GO Annotations indirect mature

microRNAs (11):
- hsa-miR-181b-5p
- hsa-miR-484
- hsa-miR-143-3p
- hsa-miR-125a-5p
- hsa-miR-615-3p
- hsa-miR-155-5p
- hsa-miR-324-3p
- hsa-miR-375-3p
- hsa-miR-125b-5p
- hsa-miR-98-5p
- hsa-miR-199a-5p

microRNA set: positive regulation of autophagy of mitochondrion in response to mitochondrial depolarization (GO:1904925)
